Organism: Homo sapiens
Source: Enrichr library Jensen TISSUES
Set type: genes or proteins expressed in a tissue or cell type
Resource: http://tissues.jensenlab.org/

Genes (60):
- ACOT8 (acyl-CoA thioesterase 8)
- BIK (BCL2 interacting killer)
- BTRC (beta-transducin repeat containing E3 ubiquitin protein ligase)
- CACFD1 (calcium channel flower domain containing 1)
- CD244 (CD244 molecule)
- CD300A (CD300a molecule)
- CD80 (CD80 molecule)
- COPB1 (coat protein complex I subunit beta 1)
- DKFZP666M039
- FANCC (FA complementation group C)
- FOXK2 (forkhead box K2)
- FRK (fyn related Src family tyrosine kinase)
- GANC (glucosidase alpha, neutral C)
- IGLL1 (immunoglobulin lambda like polypeptide 1)
- IKZF3 (IKAROS family zinc finger 3)
- KIR2DL4 (killer cell immunoglobulin like receptor, two Ig domains and long cytoplasmic tail 4)
- KIR3DL2 (killer cell immunoglobulin like receptor, three Ig domains and long cytoplasmic tail 2)
- KLRC2 (killer cell lectin like receptor C2)
- KLRF1 (killer cell lectin like receptor F1)
- KTN1 (kinectin 1)
- MAP3K20 (mitogen-activated protein kinase kinase kinase 20)
- NCR1 (natural cytotoxicity triggering receptor 1)
- NCR2 (natural cytotoxicity triggering receptor 2)
- NCR3 (natural cytotoxicity triggering receptor 3)
- PBK (PDZ binding kinase)
- SIGLEC7 (sialic acid binding Ig like lectin 7)
- SLAMF6 (SLAM family member 6)
- SLC2A6 (solute carrier family 2 member 6)
- TMC6 (transmembrane channel like 6)
- TNFRSF25 (TNF receptor superfamily member 25)
- TNFRSF8 (TNF receptor superfamily member 8)
- TYROBP (transmembrane immune signaling adaptor TYROBP)
- WDR1 (WD repeat domain 1)
- ZAP70 (zeta chain of T cell receptor associated protein kinase 70)
- ZKSCAN1 (zinc finger with KRAB and SCAN domains 1)
- ZNF12 (zinc finger protein 12)
- ZNF14 (zinc finger protein 14)
- ZNF16 (zinc finger protein 16)
- ZNF18 (zinc finger protein 18)
- ZNF182 (zinc finger protein 182)
- ZNF19 (zinc finger protein 19)
- ZNF22 (zinc finger protein 22)
- ZNF224 (zinc finger protein 224)
- ZNF23 (zinc finger protein 23)
- ZNF24 (zinc finger protein 24)
- ZNF25 (zinc finger protein 25)
- ZNF26 (zinc finger protein 26)
- ZNF28 (zinc finger protein 28)
- ZNF3 (zinc finger protein 3)
- ZNF30 (zinc finger protein 30)
- ZNF32 (zinc finger protein 32)
- ZNF33B (zinc finger protein 33B)
- ZNF37A (zinc finger protein 37A)
- ZNF43 (zinc finger protein 43)
- ZNF44 (zinc finger protein 44)
- ZNF45 (zinc finger protein 45)
- ZNF551 (zinc finger protein 551)
- ZNF7 (zinc finger protein 7)
- ZNF708 (zinc finger protein 708)
- ZSCAN20 (zinc finger and SCAN domain containing 20)

Set: Lymphoid_tissue
